Gene set: Ras protein signal transduction (GO:0007265)
Species: Caenorhabditis elegans
Database: WormEnrichr library GO Biological Process AutoRIF Predicted zscore
Set type: genes predicted for the term from their co-expression with genes already linked to it

Genes (200):
aat-3, acy-1, aex-3, afd-1, agr-1, ags-3, alg-1, alr-1, anoh-2, apl-1, ark-1, arrd-4, B0198.3, bam-2, baz-2, bed-2, bet-1, bug-1, C05A9.2, C05E11.3, C06B8.7, C14A11.2, C16H3.3, C17H11.6, C29H12.6,
C34F6.9, C35E7.4, C52B9.8, cam-1, cbp-1, cdh-9, ced-11, ceh-20, ceh-27, ceh-58, ceh-6, chd-7, chts-1, cls-3, cnt-2, coh-1, crb-1, ctbp-1, daf-1, daf-19, daf-3, ddr-1, ddr-2, dep-1, dgn-1,
din-1, dip-2, dlg-1, dpy-21, dpy-22, dpy-27, dsh-1, ebax-1, efn-4, egl-27, egl-30, epc-1, F07C6.4, F10E7.9, F14B4.1, F20C5.6, F26F12.3, F28E10.1, F33G12.6, F46H5.4, F47G4.4, F52G3.1, F53B3.5, F54C8.6, F54E4.3,
F57A8.1, F57G12.1, flcn-1, fmil-1, frm-3, ftt-2, gei-4, gogo-1, gpb-1, grdn-1, grk-1, hbl-1, hlh-30, hmr-1, hpk-1, hst-3.2, igcm-3, jac-1, jip-1, jmjd-3.1, jnk-1, K09F5.6, K10C3.4, kal-1, lad-2,
ldb-1, let-19, let-526, lgl-1, lin-17, lin-59, lin-66, lrch-1, lron-11, M02E1.1, mab-20, madd-2, magi-1, mapk-15, mbk-2, mec-8, mig-10, mig-15, mig-38, miz-1, myrf-2, nab-1, ncam-1, ncx-3, nhl-3,
nhr-1, nlr-1, nrx-1, nsy-1, pac-1, pha-4, plx-2, pqn-15, pqn-41, pqn-80, pros-1, ptp-1, ptp-3, R04E5.8, rgs-1, rgs-6, rhgf-2, rig-1, sad-1, sam-10, sax-3, scd-1, scpl-3, sdn-1, set-16,
set-19, slo-1, sma-9, smp-1, snx-27, sor-1, spat-3, spc-1, sup-12, sup-26, sup-37, syd-1, syd-2, syd-9, syg-1, syg-2, T09B4.5, T28D6.4, ten-1, tlp-1, toca-1, toe-4, tol-1, ttx-1, ttyh-1,
unc-2, unc-26, unc-33, unc-34, unc-44, unc-70, unc-73, unc-84, vab-1, vab-15, vab-3, W03G11.4, W06H8.6, wnk-1, Y39G10AR.11, Y43F8C.3, Y54G2A.26, Y64G10A.7, Y67D8C.9, Y97E10AR.1, zag-1, zfh-2, zfp-1, ZK287.1, zoo-1
